Organism: Homo sapiens
Source: miEAA, miRTarBase mature

microRNAs (36):
- hsa-miR-1250-3p
- hsa-miR-1277-5p
- hsa-miR-1301-3p
- hsa-miR-130b-5p
- hsa-miR-142-5p
- hsa-miR-145-3p
- hsa-miR-153-5p
- hsa-miR-186-5p
- hsa-miR-190a-3p
- hsa-miR-2681-5p
- hsa-miR-30b-5p
- hsa-miR-3133
- hsa-miR-3163
- hsa-miR-335-3p
- hsa-miR-340-5p
- hsa-miR-3680-3p
- hsa-miR-410-3p
- hsa-miR-450b-5p
- hsa-miR-4660
- hsa-miR-4724-3p
- hsa-miR-4768-5p
- hsa-miR-5011-5p
- hsa-miR-5047
- hsa-miR-507
- hsa-miR-557
- hsa-miR-5590-3p
- hsa-miR-5692a
- hsa-miR-5696
- hsa-miR-579-3p
- hsa-miR-580-3p
- hsa-miR-6507-5p
- hsa-miR-6516-5p
- hsa-miR-664b-3p
- hsa-miR-6782-3p
- hsa-miR-6833-3p
- hsa-miR-7156-3p

microRNA set: ACER3
